Organism: Homo sapiens
Source: Gene Ontology annotations
Aspect: molecular function
Evidence codes: IBA biological aspect of ancestor; IDA direct assay; IEA electronic annotation; IMP mutant phenotype; IPI physical interaction; ISS sequence or structural similarity; NAS non-traceable author statement

Genes annotated directly (39):
- DDX5 (DEAD-box helicase 5): enables, IPI with SMAD3 PMID:18548003
- TGFBR3 (transforming growth factor beta receptor 3): enables, IMP PMID:11157754
- STUB1 (STIP1 homology and U-box containing protein 1): enables, IPI with SMAD3 PMID:24613385
- BMPR1A (bone morphogenetic protein receptor type 1A): enables, IDA PMID:12065756; IEA
- YY1 (YY1 transcription factor): enables, IMP PMID:15329343
- TGFBR1 (transforming growth factor beta receptor 1): enables, IDA PMID:12065756; IDA PMID:18625725; IPI with SMAD2 PMID:8980228; IPI with SMAD3 PMID:9311995; 3 more
- DROSHA (drosha ribonuclease III): enables, IPI with SMAD3 PMID:18548003
- FOXH1 (forkhead box H1): enables, IPI with SMAD3 (occurs in embryonic stem cell) PMID:21828274; IEA
- ACVR1 (activin A receptor type 1): enables, IDA PMID:12065756; IBA; IEA
- HIPK2 (homeodomain interacting protein kinase 2): enables, IPI with SMAD3 PMID:12874272; IPI with SMAD1 PMID:12874272; IBA
- CREB3L1 (cAMP responsive element binding protein 3 like 1): enables, IPI with SMAD4 PMID:25310401
- FERMT2 (FERM domain containing kindlin 2): enables, IPI with SMAD3 (part of kidney epithelial cell) PMID:23723426
- SMURF2: enables, IPI with SMAD3 PMID:19122240; IPI with SMAD2 PMID:19122240; IBA; IEA
- TCF12 (transcription factor 12): enables, IPI with SMAD3 (occurs in embryonic stem cell) PMID:21828274
- SMAD2: enables, IPI with MEF2C PMID:11160896; IEA
- ACVR1B (activin A receptor type 1B): enables, IDA PMID:12065756
- SKOR2 (SKI family transcriptional corepressor 2): enables, IPI with SMAD3 PMID:16200078; IPI with SMAD2 PMID:16200078; IEA; IBA
- BMPR1B (bone morphogenetic protein receptor type 1B): enables, IDA PMID:12065756; IEA
- SKIL (SKI like proto-oncogene): enables, IPI with SMAD2 PMID:12764135; IPI with SMAD3 PMID:17469184; IPI with SMAD4 PMID:17469184; IEA; 1 more
- RANBP3L (RAN binding protein 3 like): enables, IPI with SMAD9, SMAD1, SMAD5 PMID:25755279; IEA
- CTNNB1 (catenin beta 1): enables, IPI with SMAD7 PMID:18593713
- SKOR1 (SKI family transcriptional corepressor 1): enables, IPI with SMAD3 PMID:17292623; IPI with SMAD2 PMID:17292623; IPI with SMAD1 PMID:17292623; IEA; 1 more
- SNW1 (SNW domain containing 1): enables, IDA PMID:11278756
- MAGI2 (membrane associated guanylate kinase, WW and PDZ domain containing 2): enables, ISS; IBA
- USP15 (ubiquitin specific peptidase 15): enables, IPI with SMAD3 PMID:21947082; IPI with SMAD2 PMID:21947082; IPI with SMAD1 PMID:21947082; IPI with SMAD7 PMID:22344298
- ZBTB7A (zinc finger and BTB domain containing 7A): enables, IDA PMID:25514493; IPI with SMAD4 PMID:25514493
- HMGA2 (high mobility group AT-hook 2): enables, IPI with SMAD3 PMID:18832382; IPI with SMAD4 PMID:18832382; IPI with SMAD2 PMID:18832382
- TGFBR2 (transforming growth factor beta receptor 2): enables, IDA PMID:11157754; IDA PMID:18453574; IEA
- MEF2A (myocyte enhancer factor 2A): enables, IPI with SMAD2 PMID:11160896
- SKI (SKI proto-oncogene): enables, IPI with SMAD2 PMID:15107821; IPI with SMAD3 PMID:17469184; IPI with SMAD4 PMID:17469184; IEA; 1 more
- AXIN1 (axin 1): enables, IPI with SMAD7 PMID:18593713
- TGFBRAP1 (transforming growth factor beta receptor associated protein 1): enables, IDA PMID:11278302
- RNF111 (ring finger protein 111): enables, IBA
- ZMIZ1 (zinc finger MIZ-type containing 1): enables, IPI with SMAD3 PMID:16777850; IPI with SMAD4 PMID:16777850
- EID2 (EP300 interacting inhibitor of differentiation 2): enables, IDA PMID:14612439; IPI with SMAD3 PMID:14612439; IPI with SMAD4 PMID:14612439
- DAB2 (DAB adaptor protein 2): enables, IDA PMID:11387212
- SMURF1: enables, IBA; IEA
- IPO7 (importin 7): enables, IPI with SMAD4 PMID:26878725
- ACVRL1 (activin A receptor like type 1): enables, IDA PMID:12065756; IBA; IEA

Genes annotated directly: enables, IEA (11):
SMAD4, COL3A1, FLNA, TOB1, PURB, COL1A2, COL5A2, PURA, ZC3H3, PML, CITED2

Complexes and other annotated entities (3):
- TGF-beta-2-TGFR complex: enables, NAS PMID:9389648
- TGF-beta-1-TGFR complex: enables, NAS PMID:9389648
- TGF-beta-3-TGFR complex: enables, NAS PMID:9389648

Further genes annotated to more specific terms (29):
ANKRD1, AXIN2, CITED1, FKBP1A, FOS, GATA4, JUN, LDLRAD4, MEN1, MTMR4, MYOCD, PARP1, PAX6, PMEPA1, PPARG, PPM1A, RANBP3, RGCC, SMAD1, SMAD3, SMAD5, SMAD6, SMAD7, SMAD9, TGFB1I1,
TGIF1, TRIM33, USP9X, USP9Y

GO term: SMAD binding
Binding to a SMAD signaling protein.
Identifier: GO:0046332
Parent terms: is a protein binding
Child terms with annotated genes: co-SMAD binding (12); I-SMAD binding (16); R-SMAD binding (26)
